Acute glomerulonephritis
Homo sapiens, DisGeNET, all sources

UMLS: C0156221
Class: Disease or Syndrome

Score below 0.1, mostly text-mined (9):
C3 DCN GAST GALNS HLA-DRB1 MNT TNF MYOM2 PAGR1
